Organism: Mus musculus
Source: miEAA, NPInter precursor

microRNAs (9):
- mmu-mir-145a
- mmu-mir-200b
- mmu-mir-224
- mmu-mir-23a
- mmu-mir-27a
- mmu-mir-27b
- mmu-mir-29a
- mmu-mir-302a
- mmu-mir-34a

microRNA set: NONMMUG043407
